pharyngeal system development
Danio rerio, ZFIN single-gene phenotypes, by affected structure or process

The process whose specific outcome is the progression of the pharyngeal system over time, from its formation to the mature structure. The pharyngeal system is a transient embryonic complex that is specific to vertebrates. It comprises the pharyngeal arches, bulges of tissues of mesoderm and neural crest derivation through which pass nerves and pharyngeal arch arteries. The arches are separated internally by pharyngeal pouches, evaginations of foregut endoderm, and externally by pharyngeal clefts, invaginations of surface ectoderm. The development of the system ends when the structure it contributes to are forming: the thymus, thyroid, parathyroids, maxilla, mandible, aortic arch, cardiac outflow tract, external and middle ear.

Identifier: GO:0060037
Parent terms: is a system development; is a animal gross anatomical part developmental process; part of chordate embryonic development
Child terms with annotated genes: pharyngeal arch artery morphogenesis (1)
Aspect: biological process

Genes whose perturbation gives this phenotype (11):
- pknox1.2 (pbx/knotted 1 homeobox 1.2): (process quality) WT + MO1-pknox1.2 ZDB-PUB-100504-7; (process quality) ia1Tg + MO1-pknox1.2 ZDB-PUB-100504-7
- zeb2b (zinc finger E-box binding homeobox 2b): (disrupted) ba2Tg + MO5-zeb2b ZDB-PUB-130322-38
- chaf1b (chromatin assembly factor 1, subunit B): (disrupted) chaf1b<t24412/t24412> (TU) ZDB-PUB-071227-18
- wnt3a (wingless-type MMTV integration site family, member 3A): (disrupted) WT + MO1-wnt3a ZDB-PUB-080306-16
- cpsf4 (cleavage and polyadenylation specific factor 4): (disrupted) cpsf4<hi1Tg/hi1Tg> ZDB-PUB-961219-19
- tbx2a (T-box transcription factor 2a): (decreased process quality) WT + MO4-tbx2a ZDB-PUB-131119-6
- mych (myelocytomatosis oncogene homolog): (disrupted) AB + MO1-mych ZDB-PUB-080501-11; (disrupted) y1Tg/y1Tg + MO1-mych ZDB-PUB-080501-11
- crip2 (cysteine rich protein 2): (disrupted) WT + MO1-crip2 ZDB-PUB-080306-16
- loxa (lysyl oxidase a): (disrupted) WT + MO2-loxa ZDB-PUB-080512-9
- tbx1 (T-box transcription factor 1): (process quality) tbx1<tu285/tu285>; el72Tg ZDB-PUB-140822-6; (process quality) tbx1<tu285/tu285>; ne1911Tg ZDB-PUB-140822-6; (process quality) tbx1<tu285/tu285>; el72Tg; pt6Tg ZDB-PUB-140822-6
- edn1 (endothelin 1): (disrupted) WT + MO1-edn1 ZDB-PUB-060227-6

Further genes annotated to more specific terms (1):
chd7
